# regulation of granuloma formation

Organism: Danio rerio
Source: Gene Ontology annotations
Aspect: biological process
Evidence codes: IGI genetic interaction; IMP mutant phenotype

Any process that modulates the frequency, rate, or extent of granuloma formation.

Genes annotated directly (2):
- cxcl8a (C-X-C motif chemokine ligand 8a): acts upstream of or within, IGI with tnfrsf1a PMID:27806130; IMP PMID:27806130
- hmox1a (heme oxygenase 1a): acts upstream of or within, IMP PMID:34544203

Identifier: GO:0002631
Parent terms: is a regulation of chronic inflammatory response; is a regulation of immune effector process
Regulates: regulates granuloma formation
